Compound: PASIREOTIDE DIASPARTATE
Species: Homo sapiens
Database: DGIdb

Targets (4):
- SSTR5 (somatostatin receptor 5): agonist; ChEMBL
- SSTR1 (somatostatin receptor 1): agonist; ChEMBL
- SSTR2 (somatostatin receptor 2): agonist; ChEMBL
- SSTR3 (somatostatin receptor 3): agonist; ChEMBL
